# Immunoproliferative Small Intestinal Disease

Organism: Homo sapiens
Source: Enrichr library DisGeNET
Set type: genes associated with a disease
Resource: https://www.disgenet.org

Genes (10):
SLC3A2, TP53, BCL6, ASAH2, CD79A, UHMK1, SDC1, IGH, MAL, DIH1
